Organism: Homo sapiens
Source: Harmonizome dataset HMDB Metabolites of Enzymes
Set type: metabolite
Association: protein-metabolite associations by manual literature curation
Measurement: association by literature curation

Genes (80):
ATP8B3, PIK3CB, PIGV, PLCH2, PIGU, PLCD4, ATP8A2, PREX1, TPTE2, CAVIN2, PLCB3, PLCXD1, PITPNM2, PTDSS1, PITPNC1, PIGO, PIGC, PLCG2, ATP8B1, PIK3CG, PIK3C3, ATP9A, PIGL, PTDSS2, ACAP1,
PIK3CA, ATP11B, PITPNB, PIGA, PIGQ, ATP8A1, ASAP1, PIGG, PLCB2, PITPNM3, PLA1A, PIGM, PLCB4, PIGX, PTEN, PISD, ATP8B4, ATP11C, PLCG1, PIP4P2, PLTP, PLCB1, PIP4P1, PIGW, PLEKHA8,
PLSCR5, ATP10D, ATP10B, PIGF, INPPL1, PIGS, ATP11A, PIGN, PLCXD3, PLCD3, PITPNA, PLCH1, PLSCR3, PIGH, PLCD1, ATP8B2, PLSCR1, PLSCR2, PIGB, PLSCR4, ATP10A, PIGY, INPP5D, PLCZ1, PLCXD2,
PLCE1, PITPNM1, PIK3CD, PIGT, PIGZ

Set: PIP(18:2(9Z,12Z)/20:1(11Z))
Link: http://www.hmdb.ca/metabolites/HMDB09989
